DnaA-L2 complex
Escherichia coli K-12, Gene Ontology annotations

A protein complex that inhibits unwinding of DNA at the origin of replication and assembly of the pre-primosome. In E. coli, this complex is composed of DnaA and of the ribosomal protein L2.

Identifier: GO:1990082
Parent terms: is a replication inhibiting complex
Aspect: cellular component
Evidence codes: IPI physical interaction

Genes annotated directly (2):
- rplB (50S ribosomal subunit protein L2): part of, IPI PMID:21288885
- dnaA (chromosomal replication initiator protein DnaA): part of, IPI PMID:21288885
